Organism: Homo sapiens
Source: Probes & Drugs

Targets (4):
- ALDH1A1 (aldehyde dehydrogenase 1 family member A1): biochemical pActivity 4.6
- KMT2A (lysine methyltransferase 2A): biochemical pActivity 4.4
- MEN1 (menin 1): biochemical pActivity 4.4
- SMN1 (survival of motor neuron 1, telomeric): biochemical pActivity 8.35

Compound: PD229276
